Organism: Homo sapiens
Source: Harmonizome dataset COSMIC Cell Line Gene Mutation Profiles
Set type: cell line
Association: gene-cell line associations by mutation of gene in cell line
Measurement: gene mutation by data aggregation

Genes (1923):
CYP1A1, RGS6, TXNDC15, PTPN23, OR5M8, VWA3B, TLR7, CACNA1H, CERS1, CEP250, PCNA, CHD7, PRKCB, FGGY, CCRL2, EXOC7, STON1-GTF2A1L, SEZ6, NCKAP5, ASPN, TNC, DDX3X, NBR2, HSD17B13, CLDN3,
TESC, TPM2, PRG2, ARHGEF5, CPAMD8, TMTC2, DYNC1I1, ST3GAL2, FBXO38, RAPGEF5, ASXL1, PEG10, TECPR1, NETO2, TRAF3, SIGLEC7, OR2J2, RAD54L, USF1, GOLGA6L10, OR8U3, LAMA2, MED14, BACE1, LRRC4B,
RNF128, CR1, E2F1, TEAD4, PAQR9, PCDHA4, MTSS2, CPSF7, BTG3, OR8H3, SIPA1L2, GNAS, PPA2, IP6K3, SMARCAD1, ST8SIA6, YBX1, BCL11B, CRYBB3, TEKTL1, ZNF512B, BDH1, CUBN, TLR9, ADAMTSL2,
CDH8, PIGB, USF3, GSN, NKAIN1, MED12, DDR2, ZNF875, ZCCHC2, LDHD, KANK2, PHF8, SEMA4G, CLN3, OR1N2, DSG4, MACC1, ASCC3, ELAC1, PCBP3, PCNT, NEB, HEATR4, TSHZ2, BLK,
WFS1, GPALPP1, MUC6, PPP2R2C, KLF8, HOXC11, WDTC1, WNT2B, PAX6, CCDC86, UNC13D, CTCF, SORBS3, PIGQ, CAPN13, PDE11A, YTHDF2, TNFAIP6, DYNC1H1, INPP5E, PKD1L1, PCNX3, MRPS2, PTCD1, PRICKLE1,
KRTAP4-3, MAU2, CNTRL, KLF4, SPACA1, ADIPOQ, FLT3, POLA1, HUNK, DUS3L, ZSCAN32, FAM187A, TMEM181, CPSF2, UPB1, DHX34, CDHR5, MIB1, UBR4, CARNS1, RNF167, TKFC, STARD13, LAMB1, TIGIT,
ZNF619, SLC25A2, RFLNA, CECR2, STK40, TSPAN1, FGA, GAL3ST2, MPP3, H2BC7, MUC16, HHIPL2, CACNA1I, RPUSD3, KIFC3, DAB1, SCN4A, ZDHHC16, REC8, SEMA6A, MYT1L, JAM3, CA4, ANO9, CDH23,
VASH1, NUDT5, HTR1B, PPP1R12A, MYH7, GPLD1, TESK1, PAK3, ZBTB34, GLB1, CLSTN2, SLAMF8, ZFP3, LILRB4, ENPP3, FZR1, RPS6KA2, XRCC5, NRP2, HIRIP3, CNR2, ABCA13, ZNF565, ARSI, CPTP,
GALNT2, RPIA, SIX4, CHD3, PDZD4, NUMA1, COBL, ARFGEF1, QSER1, ASB13, ZNF669, KIF4A, ADH7, SOWAHC, ODAD3, FCN3, TEP1, TAT, SLC68A1, GDF3, MLKL, KPNA1, ADGB, STK11IP, C7,
B3GAT1, NDUFV1, CASD1, IQGAP3, RIPOR1, PRAM1, DNAI2, ATP9B, NEK8, PGM5, SIRPA, DYRK1B, PRIM1, SIRT7, HECW1, ABCD3, DPP6, PCBP1, TSHZ1, ACTA1, KCND1, TEAD3, GOLGA8H, DNAJB8, NUP210L,
FARP1, OSMR, MDP1, AIP, SLC23A3, ZBTB20, TBC1D31, NUP210, REXO1, MOCS1, SPOCD1, IGDCC4, TMC8, SLC30A5, CCDC140, ENC1, FANCA, YTHDC2, DNAH5, SLC26A8, CTBP2, NSMF, GIT2, MIP, ENO3,
ZC3H13, ALDH3A1, DBF4, DNAH1, AGTPBP1, TGFB2, NEK10, MCUB, ADCY5, EHMT1, PIK3C2G, VWA5B1, SLC26A11, EVL, THBS4, HCN3, SLC7A3, STARD9, UTP23, PCDHGB3, IFNAR2, MYO18A, DNAH9, SOD1, STBD1,
STRIP1, TLE3, COL12A1, ALDH16A1, CHD4, ITPRID2, DDB1, TAB3, FNDC9, ADH6, MTMR8, HECW2, SMTN, RXFP3, ANKRD6, RASSF4, PCDHB8, DTNA, KIDINS220, RTTN, LYPD2, BTBD6, RAB5C, PLCB3, ADCY7,
PXDNL, ZNF398, FLG2, SLC5A4, ARHGEF10, MCM3, GABRA6, BLOC1S1, COL3A1, ZNF554, ACSS2, DMD, PFAS, LDB2, GPR149, ZNF835, ZC2HC1B, CENPE, ADAMTS18, CCKBR, PRPS1, ALDH6A1, MST1R, VPS13B, PLEKHG3,
PEX1, RMND5A, SOX30, COL5A2, ASZ1, EGLN2, PCED1A, COL6A1, UBE4B, ZFHX4, ABTB2, PSME4, DNAH6, MSTO1, PARD3B, SLC16A7, LRIG3, MAP10, PDILT, SEMA5A, UNKL, AEBP2, MYBPC3, MAD1L1, ALK,
NEFL, ZNF181, MKNK1, CHST6, IRAK1, MYO5C, CLCN2, FER1L5, ARFIP2, IGF1R, EIF4G1, DCD, TAF1, HEXD, LMO7, RRAD, PIWIL3, ADAM7, NR2F1, CLIC3, NOTCH2, LRTM2, DCST1, ZSCAN25, APOBEC2,
PCDHB4, ZNF416, ITPKB, MCM2, ITGA6, SNX20, B4GALT3, OR4C13, COQ8A, TJP3, PSD2, CAMKV, MTSS1, CLMN, RPS16, TPK1, EOGT, CDR1, KL, NEMF, DAB2IP, PRLHR, ZNF112, LHFPL4, VWF,
SLC17A2, GABBR1, ADCY2, CPSF1, HIPK4, NRAP, ZNF324B, SLC35E1, A4GALT, CD99L2, MAFG, DZIP3, CPA4, KIF17, SLC7A10, POGZ, NPBWR2, SMYD1, ATP13A5, MLC1, RDH5, PITPNM2, PLAT, DDX27, PLA2R1,
NDUFA9, TRIM71, LARP1, NYNRIN, BRIP1, CEL, MRPS15, TRAIP, EFNB3, HLA-F, OR10Q1, TRMT61A, HERC2, NLRC5, DNAH17, PCDH15, CAPZA3, SNX19, THEM4, SFTPB, MED20, FBXW10, POLR3G, DNAH10, DLEU7,
SORCS1, NXF2B, PCF11, FGFRL1, MKX, CCNA1, THSD7A, TTLL9, RELB, DYNC1LI1, SEC16A, EXTL1, VENTX, COBLL1, ABHD3, TBXA2R, DUS1L, NPHS1, PPM1J, TES, NOTCH2NLA, OR6K2, PIGW, TMPRSS11A, TDRD5,
ZYX, UBR5, ODF1, SCRIB, ROBO1, CPA6, PDE3A, NDST4, PHF2, NEIL1, KIF13B, SENP7, GPRC5B, ABCA6, CAPSL, PWWP2B, SYT1, ATAD3A, CD44, PELI1, OR1B1, FYB1, MYO16, NOTUM, TGM6,
ITGA2, FBRS, SLC4A1, AGAP6, COL20A1, SPINK13, HRH4, ESR2, ZNF106, BICRA, LTBP3, NT5DC3, ZNF526, ABCB4, MROH7, ATM, NR3C1, TNRC18, PRPF40B, CLPB, COL6A3, CER1, CPA3, PDS5B, MPO,
CMIP, FHOD3, FNTA, ARCN1, ZKSCAN7, LDB3, OBI1, PRKG1, MAN2A2, NFATC1, PBRM1, TMEM208, PTPRH, LRP1, CNMD, BIRC6, BMP3, GPATCH11, OR7G2, EXTL3, BEND5, PRPF40A, NALCN, SYNE3, CA5A,
TEPSIN, PCDHGA4, BTN2A1, AKAP9, RALGDS, NOP14, PTPRU, RFLNB, MAEL, PCDHB5, ITGB5, TRPM4, AXIN1, RETREG1, ANK3, PRPF38B, ADAP1, MOV10L1, FZD7, MLXIPL, KRT73, EGFR, GPC1, NSD3, PAX2,
CD163, DIS3L, COL4A4, THYN1, APAF1, PIEZO2, ITIH4, HIPK1, SEMG1, ACKR5, CENATAC, ZNF44, PCDHAC1, FURIN, FLNB, ANKRD36, ZNF205, SSH3, SH3GLB2, WDR11, OR2H1, DDB2, GRHL2, LRRC14, IRX5,
MYO1D, HPSE2, MYOM2, TRIM62, NFX1, CTHRC1, MAPK14, CCR2, AKR1D1, FER1L6, PIK3R4, HCN2, OCRL, ADARB2, AP3B1, SPTB, HYAL2, PNPLA6, GARRE1, LAMA3, EPPK1, SHROOM2, ZNF581, CORO2B, PPP1R15B,
CTPS2, TAF1C, PPFIA1, TSPAN9, ABCC2, RPRD1A, TNFRSF19, SPTBN5, ADGRG5, ABCA5, SPTBN1, TRIM44, DGKB, PRRC2A, ADAMTS10, MAGED1, CUL3, WWOX, ALMS1, VCAN, SPECC1, SH3PXD2A, LRRCC1, TLR1, PLEC,
ADGRV1, SERPINA3, MYH4, ZNF609, CYP39A1, SRRT, CDK5RAP2, SLC25A32, STK36, STON1, CRYBB2, ZNF337, AMELX, ZBP1, ARHGAP32, ARHGAP45, PHYKPL, TTC21B, DST, BDH2, KLHL13, CDH10, STXBP4, OBSCN, NOP53,
PAXIP1, CT47B1, CAMK1D, LYG2, CDT1, DLL1, FZD5, PRR5, MUC5AC, PCDHGA3, WDR53, PBX2, DNAH2, WDR35, DPY19L2, MAP3K9, TBKBP1, ZNF420, HSPB9, TMEM39B, TRADD, HAT1, ESPNL, GLI2, NKAP,
WDFY3, ATF7IP, FLNC, DNAI1, ZFAND2B, MUC5B, DACT3, COL14A1, SLC25A35, MCF2L2, SLC52A3, AMIGO3, IVNS1ABP, TNK1, ING1, PDE1C, PAOX, DNAJC6, RPL37A, TPM1, FCGR3A, PRX, GDPD3, EIF3E, RPAP1,
TIGD3, APOB, GPR83, FN3KRP, STAMBPL1, ZNF365, CENPA, NKTR, RAP1GAP, ADRA2A, LXN, ACTN1, CDH12, MARVELD2, FZD10, SLC35G2, TYSND1, SPARC, PODXL2, SLC22A3, ANKMY1, VSIG2, ACVR1, CFP, SYT3,
AMOTL1, TTC29, CHRM4, SAV1, GBF1, MIDN, MRC2, GPR156, GABRA5, GUK1, FAM177A1, TSLIG3A, DNMBP, CNTNAP4, ZNF141, WDPCP, EML6, BPI, PIGZ, B3GALT4, RHOT1, RPL23, PGM2L1, PKDREJ, LOXL2,
DCAF15, NOP56, CAV2, STAT2, CGN, SLC13A2, LPCAT3, CEP97, NUP205, SLC26A5, IPO7, DCP1B, SCUBE2, COL6A2, NSD1, PDZRN3, SDCBP, PPRC1, PNPLA4, SLC38A2, LPL, NINJ2, SLC5A10, ZNF223, DEFA6,
PCDH19, MMS19, SPAG17, UGT2B11, KRT6C, GRM5, TFPI, ZNF296, HOXC12, ENPP7, YEATS2, SSUH2, OR7A2P, ZNF341, TLCD3B, FCN1, CFAP44, DPEP1, VPS11, FAM86B2, RYR2, SLC4A2, NHLH2, URB1, DNAAF1,
CCDC149, PRDM6, FES, PCSK6, PDE9A, MYH11, MUC12, SLC35B4, PIP5K1C, APBB1IP, PAG1, SLC15A4, VKORC1L1, RBMXL2, SPINK8, FAF1, GABBR2, NUP214, TBX19, PCDHB15, CHAF1A, MYADM, USP5, CEP290, RBM20,
ZNF133, PGAP6, DAAM1, TMPPE, OR2T34, MAST2, JPH2, SLC37A1, HRAS, SON, PIGP, MRPS31, MAPK7, SP4, FGR, KRT34, TKT, ENY2, NKAIN3, OTOA, ZNF788P, OLFM2, H2AC1, KCNB2, SETD1A,
PI4K2B, FBXL6, GUCY2F, EFHC1, PTPRZ1, RETSAT, REV3L, DAAM2, ALDH1B1, GOPC, ITPKC, ARHGEF6, OR4N2, HIVEP1, PAPOLA, ATP8B3, RPRM, DCBLD2, SLC35D4, SLC6A7, SH3RF2, LRRC37A3, ANXA7, H2BC3, ZRANB2,
CAMSAP1, PPP6R2, CEMIP, TCF7L2, MAPRE2, FCHSD1, PCDHB7, CHD5, AGPAT2, MUC13, OPHN1, ZNF17, MLH1, PHTF2, FBXL19, LGALS9, CC2D1A, OSBPL2, PLPP3, NUP160, ATG2A, PCDH12, PRSS8, UBXN1, ZCWPW2,
ZNF140, CLCC1, SLC25A42, PTX4, STIM1, AASS, CNP, PCDHA10, DZIP1, ZNF668, CEP350, ITGB4, PALB2, SATL1, ABCB5, GLI3, DEGS1, SLC9A9, BCORL1, LGALS9C, TECTA, MVP, CEACAM4, TBC1D8, CCT6A,
CMKLR1, MCU, CACNA1S, CYP4F22, ZMAT3, HLA-C, HOXB1, DDX39B, VPS13C, MYO7A, RBBP8, NFKB2, ARID1B, CRACD, FAM120B, ZXDB, TRPV6, ODF2L, DSP, TRPM2, PKD1, CCDC144A, NF1, USP15, ZIC4,
HTR1E, CHRNA2, TTC21A, PPP1R14B, C4BPA, XAB2, ZNF318, CCP110, MYH15, USP13, COL2A1, YJU2, RABGGTA, ZNF736, JMJD8, ZSCAN23, SBF2, ZNF543, CD6, NCOA6, BCL10, KIF15, ADAD2, DAG1, AP1B1,
CCDC157, PREX1, RAB11FIP1, POP7, OTOF, LGI1, SMG6, PPFIBP1, UNC5B, METTL17, HPD, FCRL6, SYNE1, AP4B1, BMPER, HSP90B1, OSBPL8, TMEM190, AUP1, LRFN3, NPC1, PLAUR, PIK3R5, MAGEE1, ZNF292,
BABAM2, ANKS6, ALG10B, DYNLL2, TMEM178A, UPK1B, PIAS2, KIAA1671, NLK, HIP1R, INTS5, OR5M3, LCE2A, MOB2, LRRFIP1, GSK3B, MSANTD3, CPT1C, CDC42EP4, PEX6, SLC38A8, DENR, KMT2D, MTRF1, SPG11,
FN1, ZNF280C, CARMIL2, CDC42BPB, ADNP, ZNF750, ASAP2, POPDC3, LRRN2, GRAMD1B, ZNF217, PAK4, ZNF236, RRM1, RASSF9, TXNDC11, IFT52, PTP4A2, DGKZ, HOXD10, ATP6V1B1, GRIN2A, SLC67A2, SLC34A1, ESX1,
PKP4, KIF21A, NRG1, LONP1, MACF1, CSPG5, SLFN11, MICAL2, MAGEB17, KRTAP10-4, MUC4, SP1, COPA, TRANK1, CYB5R4, TPH1, FGF18, LMF2, JOSD1, ABCB11, ADH1B, ACSM2B, ADRA1A, DPP8, UGGT1,
ZCCHC13, DOCK8, POTEI, ASB14, BRINP2, FAM47C, SLX4, GPCPD1, LRFN1, ARHGAP22, RXFP4, PGLYRP3, ZBTB38, TGM2, MED23, ADSS1, MB21D2, ZNF695, POLR1A, PSMB7, IARS1, NCAPG2, SLC27A2, CAMTA1, ARFGEF3,
CSMD2, RHOB, TAS2R8, A2M, OR10G4, DIP2A, ZNF787, LYN, ZNF251, TRIM32, ZNF575, RUVBL1, HSPA2, KLHDC2, ALG13, DCAF1, CLUH, SPIDR, SLC25A25, UBE2E2, LTV1, BNIPL, SEZ6L2, CENPM, ABCG8,
ANKRD11, GOLGA3, CHST12, COL11A1, MYH2, SLC7A1, KIF21B, IGSF9, CCDC81, IL32, USP11, GLI1, DLG2, PKHD1, ARMC5, TANC2, FAM91A1, HELZ2, GRIA2, AKAP8L, NTRK1, APBA1, NEDD4, ZNF75A, HERC5,
TAP1, USP31, C3, ELF4, NCOR2, LENG8, EIF2B5, PIK3C2B, ZBED4, LRRC27, KMT2C, PDZD7, TBC1D14, SEMA4B, GAREM2, ZFAND2A, KLHL18, SERP2, RBFOX1, FGF12, SNED1, OR2K2, SEPTIN12, PLXND1, PCDHGA7,
ALAS2, POLM, FCAR, POU4F2, AUTS2, SGSM1, PLD3, ZNF536, PELP1, PPM1F, SDHA, STOML1, CCND1, TCL1B, THADA, EDEM3, ZNF598, ICAM3, ISYNA1, RSPH6A, HS3ST1, PCDH8, GCAT, RBM25, PRKCD,
MAN1A1, HDAC7, TMTC1, SEC61A1, ARID1A, TPP1, GIPC1, TNIK, HJURP, CCDC13, UTRN, EGR2, ULK1, EEF1G, NIPBL, GPR179, TMEM95, ZEB2, UVSSA, CTAG2, UBE3C, ZNF281, UBN2, IGF2R, DOCK1,
ADCY6, TENM1, ADAMTS12, SORL1, KLB, TNPO1, RALBP1, TRIM67, FETUB, SMOX, SLC39A4, CD93, CAMKK1, TROAP, BRD8, CIAPIN1, RNF113A, ZNF564, YARS2, SLC3A1, TRPC3, ATXN7L1, PCDHGB4, URGCP, UBN1,
TET1, TUBGCP6, TNPO2, CORIN, PLXNA3, HAUS6, WDR93, SVIL, GRIN3B, KCTD21, CDK5R2, THOC6, FOXQ1, SLC12A7, PIWIL4, GPATCH2, PRKD2, JMY, EPHA10, ZNF841, AK4, FYRD1, PPP4R3A, PEAK1, CAPN15,
ITGAM, ENTPD7, TMEM94, UNC13C, GPNMB, CYP3A43, DENND4A, DTX3L, DNAH11, WHR1, KCNJ3, LRRC8E, RRN3, HTR2C, MEP1A, LTBP1, GAL3ST1, PRR14, DCTPP1, VPS54, TSHR, ADAMTS9, FAT4, TP53, ATP11C,
HNRNPUL1, LRRC32, MYH7B, ATP1A3, DSC1, TRIM11, PCDHB2, IL4I1, SLC16A6, RTN4RL1, TM4SF1, OTOG, XRCC2, EXOC2, ATOSA, ARHGAP6, LAMA1, MDC1, DNAJC13, SLC7A11, RAB14, RHOBTB1, LY6G5C, ZBTB40, SCAP,
USP19, ABCA4, IQCC, SNCAIP, GPR151, GAS6, C1QL3, SRRM2, AHNAK, KIAA0408, DIP2C, GCNT2, SHISA9, PGAP2, PDE4B, DOK5, FGF6, SHC2, PKM, PDE6C, AKAP7, SMARCA1, ZNF335, PER3, TET2,
SIPA1L3, KRAS, ARHGEF37, PCDHGA2, OLFM4, ZNF547, MDN1, BSN, SNAPC2, IQSEC1, PPM1D, SUN1, UROC1, GREB1L, TNKS, FBN2, ERICH6, OR10H5, JAKMIP1, ATG7, MYO9B, PTRH1, PA2G4, RUBCN, OLFML2B,
ADAMTS20, ARHGEF18, BBOX1, USP37, ZC3H7A, AKAP13, SLC16A9, BCAP29, ZCCHC4, ZMYND15, TTN, SACS, CNTN2, CHD2, SLC4A11, ADGRG4, WNT7B, PPP1R10, COG2, ZAP70, IQSEC3, CDC42BPA, PPIE, ESPL1, CSMD3,
EHD4, PARVB, ARL14, EBF3, DENND2C, MYCBP2, TBC1D10C, TAOK2, COL27A1, GTF3C4, WAC, GATA1, ARHGAP18, PLXNB1, CBLN4, OVGP1, TRUB1, HOXB8, RSRC2, HAL, ANGPTL3, DISP1, SLC5A5, GALP, EPHB6,
CDC50B, GREB1, GANAB, USH2A, GCNA, OR10A6, FBN3, UNC5C, SYNDIG1, NUDT9, USP2, MATCAP1, FTHL17, NEK4, PIAS3, ACSM5, TRIM15, LOXHD1, KIF5C, KIF2B, L3MBTL4, HERC1, ZNF567, DEPDC5, PHYHIP,
ARL3, PLEKHH2, FGFR3, KIAA0825, PARP4, WDR19, MAML2, LTBP2, ASIC3, CDH22, H4C7, LAMB4, CDCA7, OTOGL, OBSL1, ST3GAL1, TLE6, ROCK1, ANKRD13B, ARHGAP36, ORMDL2, TFRC, URB2, XRN1, RAB8B,
TGM3, PGR, FSTL3, MED13, FEZ2, JMJD1C, CSNK1G3, PCM1, LLGL1, FABP3, MDGA1, ZSCAN5A, PCDH11X, PLXNB3, ACTN4, CPSF4L, HIVEP2, PLEKHD1, FGD2, FHIP1B, ITPR2, AKAP6, ZNF75D, CLEC4E, FANK1,
ZNF282, PIK3CD, MYEOV, IFT46, CYP2S1, PVR, TMEM184A, ZCCHC12, NYX, TAS2R16, ZNF143, GCN1, CACNA1D, BAIAP3, CIT, ZNF786, FCGBP, SUPT5H, SOX1, CASZ1, GTF3C5, DACT2, NOMO3, HK2, PHF23,
RAD54L2, BAHCC1, SMPDL3B, BANF1, PNLDC1, TMEM177, AGXT, SLAIN2, NPEPL1, KCNU1, TNRC6C, UBR3, MCM10, ZNF589, BIN3, NLRP12, B4GALT1, HSPA12B, SEMA7A, PCDHB6, FRMPD1, CIC, PTPRB, EZH2, EHD2,
LIN7C, ZFHX2, NCAM1, TERF2IP, TYK2, TJP1, NR2F2, MYOM1, TOP3A, TCF20, OR14I1, TRPA1, MAGI2, LOXL3, ZNFX1, ECEL1, WHRN, PTGFRN, GBGT1, TLN2, HERC6, CT62, PYGL, NCKAP5L, FOXP4,
TMEM210, SLC4A5, TRPV2, HEATR5A, FLVCR2, PDZD2, DHX38, INHBA, SHKBP1, ZIC1, ARRB2, PRKDC, MUC2, DSG3, SLC12A5, HDAC9, DSG1, RCC1L, ELAPOR2, MMP3, WFDC3, KCTD19, SLC25A29, KRT14, SPP1,
MYH14, CADM3, STX6, ZDHHC1, CHST5, GOLGA8IP, LAMB2, CBX3, PHACTR2, FLNA, SELENOI, PCDHA2, UNC79, PLXNA1, MMS22L, UNC13A, TRPC4, TSC1, ADAMTS7, PFKFB2, DNAH3, OR6C3, ANXA4, DUSP2, SLC44A5,
ZNRF1, ME3, CARM1, THBS2, ACTL7B, EPB41L4A, COL6A6, SHF, TICAM1, USP34, TXNRD1, RAD21L1, RNF157, VPS13A, STAT5A, SLAMF6, GFAP, ZBTB22, CENPF, IQGAP1, OR9K2, SLC45A1, TADA3, FBXL2, NPC1L1,
SATB1, PNPLA3, TMEM255B, RPS6KA5, ZSCAN1, TRIM68, MTMR14, GASK1B, LRP1B, PLIN4, ANK2, PHEX, PASD1, GPR6, CTH, SBNO2, HGD, ITGA9, SHISA6, ZFYVE28, ARL6IP5, DDIT4, MGAT5B, CUX1, MMEL1,
PCDHB3, DOCK10, SHANK1, ARID5B, TRIO, NSG1, HOXD3, FRMD3, ZNF627, CUTC, CACNG3, TRIM56, OR4C5, NHSL2, PRAMEF1, EPHA8, NOL6, PLK2, WNK1, KHDC4, TACC2, SLC47A1, RRP12, CACHD1, PIK3CB,
DHX33, NLRP7, ENAM, CIPC, KRT83, TMEM171, BDNF, ALAS1, THRB, IFRD1, SARM1, SPEG, ADAMTS14, LSAMP, SMPD1, KLHL32, PITRM1, STXBP5, SLC26A6, COL9A3, EIF2AK4, CLK4, PCDHGA6, FOXF2, POU6F1,
OPLAH, SEMA3A, WDR44, BRD9, SSTR1, HRNR, NKX6-2, ANOS1, ETHE1, GCLC, PLEKHO2, ROPN1L, TRAM1L1, RSPO3, ASH1L, SMPD3, COL4A2, STAB2, KCNA1, TSPAN18, SYT15, TLR5, OBP2B, GSAP, GRIK3,
TMC5, HTT, ATP1B2, CCNJ, KMT2A, SNX6, CCR4, HORMAD1, UBTF, GMEB2, WSCD2, AFF3, CMA1, SCAMP4, MST1, POLG, PTH1R, CWF19L2, PGBD2, CHTF8, ABHD14A, SLC9A2, EML2, GNA13, TDP2,
KAZN, ACLY, MAP3K3, TSSK6, POM121L12, SYNM, HSPA14, SPRED2, NAV2, GPC6, CTIF, SZT2, PPL, ADAM10, MRPS5, ZNF16, TMPRSS12, CHIA, XPNPEP2, VDAC1, C1QTNF6, SLC35D2, OTUB1, TSPAN10, NFATC2,
ATG16L1, DROSHA, ALDH1A2, AHDC1, PCDH17, APOBEC3A, KRT10, PZP, NAV1, PMS2, MRPS14, REPS1, GAA, GTPBP3, SLC25A18, REL, KMT2E, DLG4, AEN, ZSWIM8, R3HDM1, SOCS6, GUCY2D, ARFRP1, CMPK1,
HIC1, TMEM132B, IL17RE, NOS1AP, HS3ST3B1, DAGLA, SCYL1, ARHGEF9, CDHR3, FOXB1, IFI30, DHRS13, PER1, ZNF100, IFITM10, KDM1B, LRATD2, BCCIP, LRRTM1, MCAM, HIC2, NPHP3, LY75, CCDC50, HSPG2,
CAP1, PWP2, HYDIN, MMP28, TUSC3, IFRD2, CAMK2G, PPP2CB, FBXW7, MYO15A, ATP6V0A1, LMO3, ZSWIM5, GMPPA, PCDHG@, HPSE, POLR1E, MIA2, XPOT, P2RX5, DBNL, ARHGAP40, KPNA4

Set: CCRF-CEM
